RBM22 (RNA binding motif protein 22) (part 4 of 6)
Homo sapiens, GTRD 20.06

Method: at least one ChIP-seq meta-cluster of the factor in the promoter, -1000 to +100 bp from the transcription start site

Bound genes, continued:
GRB10, GRB2, GRB7, GREB1, GREB1L, GRHL1, GRHPR, GRIK1-AS3, GRIK4, GRIN2C, GRIN2D, GRIN3B, GRINA, GRIPAP1, GRK2, GRK3-AS1, GRK4, GRK6, GRM2, GRM7-AS3, GRM8, GRN, GRPEL1, GRPEL2, GRSF1,
GRTP1-AS1, GRWD1, GS1-24F4.2, GSDMB, GSDMD, GSE1, GSE1-AS1, GSEC, GSK3A, GSK3B, GSK3B-DT, GSN, GSPT1, GSR, GSS, GSTA4, GSTCD, GSTK1, GSTM2, GSTO1, GSTO2, GSTP1, GSTZ1, GTF2A1, GTF2A1-AS1,
GTF2A2, GTF2B, GTF2E1, GTF2E2, GTF2F1, GTF2F2, GTF2H1, GTF2H2C, GTF2H3, GTF2H4, GTF2H5, GTF2I, GTF2I-AS1, GTF2IP12, GTF2IRD1, GTF2IRD1P1, GTF3A, GTF3C1, GTF3C2, GTF3C2-AS1, GTF3C2-AS2, GTF3C3, GTF3C4, GTF3C5, GTF3C6,
GTPBP1, GTPBP2, GTPBP3, GTPBP4, GTPBP6, GTPBP8, GTSE1, GTSE1-DT, GTSF1, GUCD1, GUK1, GULP1, GUSB, GUSBP1, GUSBP11, GUSBP2, GUSBP5, GVQW3, GYG1, GYS1, GZF1, GZMM, H1-10, H1-4, H1-9P,
H2AC11, H2AC12, H2AC13, H2AC14, H2AC15, H2AC16, H2AC17, H2AC20, H2AC21, H2AC25, H2AC6, H2AC7, H2AC8, H2AC9P, H2AX, H2AZ1, H2AZ2, H2AZ2-DT, H2BC10, H2BC11, H2BC12, H2BC13, H2BC14, H2BC15, H2BC16P,
H2BC17, H2BC18, H2BC20P, H2BC21, H2BC26, H2BC3, H2BC4, H2BC5, H2BC6, H2BC7, H2BC8, H3-3A, H3-3B, H3C10, H3C12, H3C4, H3C7, H3C8, H3C9P, H3P25, H3P31, H4C1, H4C11, H4C12, H4C16,
H4C2, H4C4, H4C5, H4C8, H4C9, H6PD, HAAO, HACD1, HACD2, HACD3, HACE1, HACL1, HACL2, HADHA, HADHB, HAGH, HAGHL, HAGLR, HAL, HAMP, HAPLN2, HAPLN3, HAPSTR1, HARBI1, HARS1,
HARS2, HAS1, HAS3, HASPIN, HAT1, HAUS1, HAUS3, HAUS4, HAUS5, HAUS5-DT, HAUS6, HAUS8, HAX1, HBP1, HBS1L, HCCS, HCCS-DT, HCFC1, HCFC1-AS1, HCFC1R1, HCFC2, HCG11, HCG15, HCG18, HCG25,
HCG27, HCG9, HCLS1, HCN2, HCN3, HCP5, HDAC1, HDAC10, HDAC11, HDAC2, HDAC3, HDAC4, HDAC4-AS1, HDAC5, HDAC6, HDAC7, HDDC3, HDGF, HDGFL2, HDGFL3, HDHD2, HDHD3, HDIP1, HDLBP, HEATR5A,
HEATR5A-DT, HEBP2, HECA, HECTD1, HECTD2, HECTD3, HECTD4, HECW2, HELLS, HELQ, HELZ, HELZ2, HEMK1, HEMK2, HENMT1, HERC1, HERC2, HERC2P2, HERC3, HERC4, HERC6, HERPUD1, HERPUD2, HERPUD2-AS1, HES1,
HES2, HES4, HEXA, HEXA-AS1, HEXB, HEXD, HEXIM1, HEXIM2, HEY1, HEYL, HFE, HFM1, HGD, HGFAC, HGH1, HGS, HHEX, HIBADH, HIBCH, HIC1, HID1, HIF1A, HIF1A-AS3, HIF1AN, HIGD1A,
HIGD2A, HIGD2B, HIKESHI, HILPDA, HILPDA-AS1, HINFP, HINT3, HIP1, HIP1R, HIPK1, HIPK1-AS1, HIPK2, HIPK3, HIRA, HIRIP3, HIST1H3B, HIVEP1, HJURP, HJV, HK1, HK2, HK2-DT, HLA-B, HLA-DMA, HLA-F,
HLA-J, HLCS, HLCS-AS1, HLF, HLTF, HM13, HM13-AS1, HM13-IT1, HMBOX1, HMBS, HMCES, HMG20A, HMG20B, HMGA1, HMGA2, HMGA2-AS1, HMGB1, HMGB1P7, HMGB2, HMGB3, HMGB3P14, HMGB3P22, HMGCL, HMGCR, HMGCS1,
HMGN1, HMGN1P10, HMGN2, HMGN3, HMGN4, HMGXB3, HMGXB4, HMMR, HMOX1, HMOX2, HMX3, HNF1A-AS1, HNF4A, HNF4A-AS1, HNMT, HNRNPA0, HNRNPA1, HNRNPA1P49, HNRNPA2B1, HNRNPA3, HNRNPA3P11, HNRNPAB, HNRNPC, HNRNPD, HNRNPDL,
HNRNPF, HNRNPH1, HNRNPH1P1, HNRNPH2, HNRNPH3, HNRNPK, HNRNPL, HNRNPLL, HNRNPM, HNRNPR, HNRNPU, HNRNPUL1, HNRNPUL2, HNRNPUL2-BSCL2, HOMER1, HOMER3, HOMEZ, HOOK2, HOOK3, HORMAD1, HOXA-AS3, HOXA2, HOXA4, HOXB-AS1, HOXB2,
HOXB3, HOXB5, HOXB6, HOXB7, HOXB8, HOXB9, HOXC-AS1, HOXC10, HOXC6, HOXC9, HOXD1, HP1BP3, HPCA, HPCAL1, HPCAL4, HPF1, HPGD, HPN, HPRT1, HPS1, HPS4, HPS5, HPS6, HPX, HRAS,
HRC, HRK, HROB, HS1BP3, HS1BP3-IT1, HS3ST2, HS3ST3B1, HS3ST5, HS6ST1, HSBP1, HSCB, HSD11B1-AS1, HSD11B1L, HSD11B2, HSD17B1, HSD17B1-AS1, HSD17B11, HSD17B12, HSD17B1P1, HSD17B4, HSD17B6, HSD17B7, HSD17B7P2, HSD17B8, HSD3B7,
HSDL1, HSDL2, HSF1, HSF2, HSF2BP, HSF4, HSP90AA1, HSP90AB1, HSP90B1, HSPA14, HSPA1A, HSPA1B, HSPA1L, HSPA2-AS1, HSPA4, HSPA4L, HSPA5, HSPA5-DT, HSPA6, HSPA8, HSPA9, HSPB1, HSPB6, HSPB7, HSPB9,
HSPBAP1, HSPBP1, HSPD1, HSPE1, HSPE1-MOB4, HSPE1P22, HSPE1P26, HSPG2, HSPH1, HTATIP2, HTD2, HTR5A, HTRA2, HTT, HTT-AS, HUS1, HUS1B, HUWE1, HVCN1, HYAL2, HYAL3, HYCC2, HYDIN, HYI, HYI-AS1,
HYKK, HYLS1, HYMAI, HYOU1, HYPK, IAH1, IARS1, IARS2, IBA57, IBA57-DT, IBTK, ICA1, ICA1L, ICAM1, ICAM3, ICAM4-AS1, ICAM5, ICE1, ICE2, ICMT, ICMT-DT, ID1, ID2, ID2-AS1, ID3,
IDH1, IDH1-AS1, IDH2, IDH3A, IDH3B, IDH3G, IDI1, IDNK, IDS, IDUA, IER2, IER3IP1, IER5, IER5L, IFFO1, IFFO2, IFI27L1, IFI35, IFITM10, IFITM3, IFITM5, IFNAR1, IFNAR2, IFNGR1, IFNGR2,
IFNLR1, IFRD1, IFRD2, IFT122, IFT140, IFT172, IFT20, IFT22, IFT25, IFT38, IFT46, IFT52, IFT54, IFT56, IFT57, IFT70A, IFT70B, IFT74, IFT74-AS1, IFT81, IFT88, IGDCC3, IGF1R, IGF2, IGF2BP1,
IGF2BP2, IGF2BP2-AS1, IGF2BP3, IGF2R, IGFALS, IGFBP3, IGFBP4, IGFL4, IGFLR1, IGHMBP2, IGKV6D-41, IGLV1-47, IGLV2-11, IGLVV-66, IGSF11, IGSF23, IGSF3, IGSF9, IK, IKBIP, IKBKB, IKBKB-DT, IKBKG, IKZF1, IKZF3,
IKZF4, IKZF5, IL10RA, IL11, IL11RA, IL12A-AS1, IL12B, IL13RA1, IL13RA2, IL15RA, IL17B, IL17D, IL17RA, IL17RB, IL17RC, IL17RE, IL18BP, IL18R1, IL1R1, IL1RAP, IL20RA, IL23A, IL34, IL40, IL4I1,
IL4R, IL5, IL5RA, IL6ST, IL6ST-DT, IL9RP5, ILF2, ILF3, ILF3-DT, ILKAP, ILRUN, ILRUN-AS1, IMMP1L, IMMP2L, IMMT, IMP3, IMP4, IMPA1, IMPA2, IMPACT, IMPDH1, IMPDH1P10, IMPDH2, IMPG1, INAFM1,
INAFM2, INAVA, INCA1, INCENP, INF2, ING1, ING2, ING2-DT, ING3, ING5, INHA, INHBE, INKA1, INKA2, INKA2-AS1, INO80, INO80B, INO80B-WBP1, INO80C, INO80D, INO80E, INPP1, INPP4A, INPP5A, INPP5D,
INPP5E, INPP5F, INPP5K, INPPL1, INSIG1, INSIG1-DT, INSIG2, INSR, INSRR, INTS1, INTS11, INTS12, INTS13, INTS14, INTS15, INTS2, INTS3, INTS4, INTS5, INTS6, INTS6-AS1, INTS6L, INTS6L-AS1, INTS6P1, INTS7,
INTS8, INTS9, INTU, IP6K1, IP6K2, IPMK, IPO11, IPO13, IPO4, IPO5, IPO7, IPO9, IPO9-AS1, IPPK, IQANK1, IQCC, IQCE, IQCH, IQCH-AS1, IQCK, IQCN, IQGAP2, IQSEC1, IRAG1-AS1, IRAK1,
IRAK1BP1, IRAK2, IREB2, IRF1, IRF2, IRF2-DT, IRF2BP1, IRF2BP2, IRF2BPL, IRF3, IRF7, IRF9, IRGQ, IRS1, IRS2, IRX5, ISCA1, ISG15, ISG20L2, ISL2, ISLR2, ISM1, ISM2, ISOC1, ISOC2,
IST1, ISY1, ISY1-RAB43, ISYNA1, ITCH, ITFG2, ITFG2-AS1, ITGA10, ITGA2, ITGA3, ITGA5, ITGA6, ITGA7, ITGA9-AS1, ITGAE, ITGAEP1, ITGAV, ITGB1, ITGB1-DT, ITGB1BP1, ITGB1BP2, ITGB2, ITGB3, ITGB3BP, ITGB4,
ITGB5, ITGB7, ITIH2, ITIH3, ITIH4, ITIH5, ITK, ITM2A, ITM2C, ITPA, ITPK1, ITPKA, ITPKC, ITPR1, ITPR1-DT, ITPR2, ITPR3, ITPRID2, ITPRIP, ITPRIPL1, ITPRIPL2, ITSN1, ITSN2, IVD, IVNS1ABP,
IWS1, IZUMO1, IZUMO4, JADE1, JADE2, JADE3, JAG1, JAG2, JAGN1, JAK2, JAK3, JAM3, JARID2, JARID2-AS1, JDP2, JKAMP, JMJD1C, JMJD4, JMJD6, JMJD7, JMJD7-PLA2G4B, JMJD8, JMY, JOSD1, JOSD2,
JPH4, JPT1, JPT2, JPX, JRK, JRKL, JSRP1, JTB, JTB-DT, JUN, JUNB, JUND, JUP, KALRN, KANK1, KANK1-AS1, KANK2, KANSL1, KANSL1-AS1, KANSL1L, KANSL2, KANSL3, KARS1, KASH5, KAT14,
KAT2A, KAT2B, KAT5, KAT6A, KAT6B, KAT7, KAT8, KATNA1, KATNAL1, KATNAL2, KATNB1, KATNBL1, KATNIP, KAZALD1, KAZALD1-DT, KAZN, KAZN-AS1, KBTBD11-AS1, KBTBD11-OT1, KBTBD2, KBTBD3, KBTBD4, KBTBD6-DT, KBTBD7, KBTBD8,
KCMF1, KCNA4, KCNAB2, KCNAB3, KCNB1, KCNC3, KCND1, KCNH1, KCNH2, KCNH3, KCNH4, KCNH5, KCNH6, KCNIP2, KCNIP2-AS1, KCNJ11, KCNJ13, KCNJ14, KCNJ4, KCNJ6, KCNK1, KCNK12, KCNK5, KCNK7, KCNMB4,
KCNQ1OT1, KCNQ2, KCNQ4, KCNS3, KCNT1, KCP, KCTD10, KCTD11, KCTD13, KCTD14, KCTD15, KCTD16, KCTD18, KCTD2, KCTD20, KCTD21, KCTD21-AS1, KCTD3, KCTD5, KCTD7, KCTD9, KDELR1, KDELR2, KDF1, KDM1A,
KDM1B, KDM2A, KDM2B, KDM3A, KDM3B, KDM4A, KDM4B, KDM4C, KDM5A, KDM5B, KDM5C, KDM6A, KDM6B, KDM7A, KDM7A-DT, KDM8, KDSR, KDSR-DT, KEAP1, KF456478.1, KGD4, KHDC1, KHDC1-AS1, KHDC4, KHDRBS1,
KHDRBS3, KHK, KHNYN, KHSRP, KIAA0232, KIAA0319, KIAA0319L, KIAA0513, KIAA0586, KIAA0753, KIAA0825, KIAA0930, KIAA1143, KIAA1191, KIAA1217, KIAA1328, KIAA1328P1, KIAA1586, KIAA1614, KIAA1614-AS1, KIAA1671, KIAA1958, KIAA2013, KIAA2013P1, KICS2,
KIDINS220, KIF11, KIF13A, KIF14, KIF15, KIF16B, KIF17, KIF18A, KIF18B, KIF1B, KIF1C, KIF20B, KIF21A, KIF21B, KIF22, KIF23, KIF23-AS1, KIF27, KIF2A, KIF2C, KIF3A, KIF3B, KIF5A, KIF5B, KIF6,
KIF7, KIF9, KIFC1, KIFC2, KIFC3, KIN, KIT, KIZ, KIZ-AS1, KLC1, KLC2, KLC4, KLF1, KLF10, KLF11, KLF13, KLF14, KLF16, KLF2, KLF2-DT, KLF2P4, KLF3, KLF4, KLF6, KLF7,
KLHDC1, KLHDC10, KLHDC2, KLHDC3, KLHDC4, KLHDC8B, KLHDC9, KLHL11, KLHL12, KLHL14, KLHL17, KLHL18, KLHL20, KLHL21, KLHL22, KLHL24, KLHL26, KLHL28, KLHL32, KLHL35, KLHL36, KLHL42, KLHL5, KLHL7, KLHL8,
KLK2, KLLN, KLRG1, KMT2A, KMT2B, KMT2C, KMT2D, KMT2E, KMT5A, KMT5B, KMT5C, KNL1, KNOP1, KNSTRN, KNTC1, KPNA1, KPNA2, KPNA3, KPNA4, KPNA5, KPNA6, KPNB1, KPNB1-DT, KPTN, KRABD2,
KRABD3, KRABD5, KRAS, KRCC1, KREMEN2, KRI1, KRIT1, KRR1, KRT10, KRT10-AS1, KRT15, KRT18, KRT18P4, KRT18P55, KRT18P7, KRT19, KRT8, KRT8P12, KRT8P46, KRTAP5-5, KRTCAP2, KRTCAP3, KSR1, KTI12, KTN1,
KTN1-AS1, KXD1, KYAT1, KYNU, L1CAM, L2HGDH, L3HYPDH, L3MBTL1, L3MBTL3, L3MBTL4, LACC1, LACTB, LACTB2, LACTB2-AS1, LAD1, LAG3, LAMA5, LAMA5-AS1, LAMB1, LAMB2, LAMC1, LAMC3, LAMP1, LAMP3, LAMTOR1,
LAMTOR2, LAMTOR3, LAMTOR4, LAMTOR5, LAMTOR5-AS1, LANCL2, LAP3, LAPTM4A, LAPTM5, LARGE1, LARGE2, LARP1, LARP1B, LARP4, LARP4B, LARP4B-DT, LARP7, LARS1, LARS2, LASP1, LAT2, LATS1, LATS2, LBH, LBHD1,
LBR, LBX2, LCA5, LCA5L, LCAT, LCDR, LCLAT1, LCN12, LCN2, LCOR, LCORL, LCP1, LDAF1, LDAH, LDB1, LDHA, LDHAL6B, LDHB, LDHD, LDLR, LDLRAD4, LDLRAP1, LEAP2, LEF1, LEF1-AS1,
LEKR1, LEMD1, LEMD2, LEMD3, LENG8, LENG8-AS1, LENG9, LEO1, LEPR, LEPROT, LEPROTL1, LETM1, LETM2, LETMD1, LGALS1, LGALS3BP, LGALS4, LGALS8, LGI4, LGMN, LGR4, LGR5, LGR6, LHB, LHFPL2,
LHFPL5, LHPP, LHX3, LHX6, LIAS, LIAT1, LIF-AS2, LIFR, LIG1, LIG3, LIG4, LILRB3, LIMA1, LIMCH1, LIMD1, LIMD2, LIME1, LIMK1, LIMK2, LIMS1, LIN28B, LIN28B-AS1, LIN37, LIN52, LIN54,
LIN7B, LIN7C, LIN9, LINC-PINT, LINC00112, LINC00200, LINC00216, LINC00240, LINC00242, LINC00261, LINC00466, LINC00467, LINC00471, LINC00479, LINC00574, LINC00607, LINC00620, LINC00628, LINC00629, LINC00641, LINC00652, LINC00659, LINC00662, LINC00667, LINC00668,
LINC00680, LINC00685, LINC00852, LINC00853, LINC00863, LINC00879, LINC00881, LINC00885, LINC00886, LINC00898, LINC00910, LINC00921, LINC00926, LINC00933, LINC01003, LINC01012, LINC01018, LINC01029, LINC01089, LINC01115, LINC01124, LINC01126, LINC01128, LINC01132, LINC01144,
LINC01149, LINC01270, LINC01273, LINC01275, LINC01287, LINC01291, LINC01300, LINC01347, LINC01348, LINC01376, LINC01391, LINC01409, LINC01426, LINC01431, LINC01433, LINC01451, LINC01465, LINC01503, LINC01511, LINC01547, LINC01558, LINC01569, LINC01572, LINC01600, LINC01607,
LINC01623, LINC01635, LINC01637, LINC01686, LINC01692, LINC01703, LINC01730, LINC01770, LINC01775, LINC01778, LINC01816, LINC01844, LINC01909, LINC01962, LINC01963, LINC01970, LINC01979, LINC02018, LINC02026, LINC02028, LINC02125, LINC02139, LINC02166, LINC02175, LINC02193,
LINC02226, LINC02236, LINC02280, LINC02288, LINC02352, LINC02418, LINC02432, LINC02453, LINC02482, LINC02569, LINC02577, LINC02583, LINC02590, LINC02593, LINC02609, LINC02614, LINC02633, LINC02709, LINC02722, LINC02739, LINC02766, LINC02777, LINC02798, LINC02846, LINC02870,
LINC02882, LINC02891, LINC02897, LINC02901, LINC02936, LINC02963, LINC02980, LINC02983, LINC02985, LINC02987, LINC03008, LINC03009, LINC03011, LINC03014, LINC03015, LINC03016, LINC03040, LINC03048, LINC03065, LINC03100, LINC03143, LINC03146, LINS1, LIPT1, LIPT2,
LIPT2-AS1, LITATS1, LIX1L-AS1, LLGL2, LLPH, LLPH-DT, LMAN1, LMAN2, LMAN2L, LMBR1, LMBR1L, LMBRD1, LMBRD2, LMF1, LMF2, LMLN, LMNA, LMNB1, LMNB1-DT, LMNB2, LMNTD2, LMO2, LMO4, LMO7, LMTK1,
LMTK2, LMTK3, LNC-LBCS, LNCOC1, LNP1, LNPEP, LNPK, LNX2, LOC100129215, LOC100130357, LOC100130612, LOC100287808, LOC100288123, LOC100288172, LOC100288637, LOC100289230, LOC100289518, LOC100419503, LOC100419928, LOC100419977, LOC100420214, LOC100420423, LOC100420680, LOC100420683, LOC100420899,
LOC100420981, LOC100421468, LOC100422399, LOC100422526, LOC100422622, LOC100505942, LOC100506235, LOC100507053, LOC100652758, LOC100887080, LOC100996437, LOC100996660, LOC101926907, LOC101927018, LOC101927495, LOC101927557, LOC101927609, LOC101927687, LOC101927702, LOC101927793, LOC101927993, LOC101928053, LOC101928087, LOC101928295, LOC101928525,
LOC101928796, LOC101928881, LOC101929270, LOC101929372, LOC101929408, LOC101929566, LOC101929609, LOC101929657, LOC102606466, LOC102723324, LOC102723566, LOC102724023, LOC102724087, LOC102724135, LOC102724159, LOC102724323, LOC105274304, LOC105369147, LOC105369167, LOC105369728, LOC105370047, LOC105370103, LOC105370455, LOC105370532, LOC105370947,
LOC105371062, LOC105371083, LOC105371090, LOC105371129, LOC105371240, LOC105371430, LOC105371762, LOC105371789, LOC105371887, LOC105372146, LOC105372253, LOC105372295, LOC105372430, LOC105372435, LOC105372480, LOC105372705, LOC105374308, LOC105374989, LOC105375614, LOC105377155, LOC105377203, LOC105377329, LOC105378044, LOC107984643, LOC107984851,
LOC107984948, LOC107985020, LOC107985101, LOC107985532, LOC107986277, LOC115308161, LOC122526780, LOC124900188, LOC124900193, LOC124900224, LOC124900275, LOC124900306, LOC124900312, LOC124900314, LOC124900339, LOC124900370, LOC124900372, LOC124900379, LOC124900380, LOC124900383, LOC124900399, LOC124900452, LOC124900524, LOC124900537, LOC124900589,
LOC124900916, LOC124901355, LOC124901405, LOC124902108, LOC124902280, LOC124902453, LOC124902769, LOC124902860, LOC124902964, LOC124903031, LOC124903574, LOC124903629, LOC124903667, LOC124903883, LOC124904039, LOC124904048, LOC124904072, LOC124904115, LOC124904152, LOC124904154, LOC124904411, LOC124904631, LOC124904642, LOC124904695, LOC124904701,
LOC124904795, LOC124904890, LOC124904917, LOC124904974, LOC124906143, LOC124906144, LOC124906712, LOC124907725, LOC124907890, LOC127814295, LOC158434, LOC283683, LOC388282, LOC400622, LOC400627, LOC645967, LOH12CR2, LONP1, LONP2, LONRF1, LONRF3, LOX, LOXL2, LOXL3, LPAR2,
LPCAT1, LPCAT3, LPCAT4, LPGAT1, LPGAT1-AS1, LPIN1, LPIN2, LPIN3, LPP, LPP-AS2, LPXN, LRAT, LRATD2, LRBA, LRBA-AS1, LRCH3, LRCH4, LRFN4, LRGUK, LRIF1, LRIG1, LRIG2, LRIG2-DT, LRMDA, LRP1,
LRP10, LRP11, LRP12, LRP2BP, LRP2BP-AS1, LRP3, LRP4-AS1, LRP5, LRP5L, LRP6, LRP8, LRPAP1, LRPPRC, LRR1, LRRC1, LRRC14, LRRC20, LRRC23, LRRC27, LRRC28, LRRC34, LRRC37A15P, LRRC37A3, LRRC37A5P, LRRC37A6P,
LRRC37B, LRRC4, LRRC40, LRRC41, LRRC42, LRRC45, LRRC46, LRRC47, LRRC49, LRRC51, LRRC56, LRRC58, LRRC59, LRRC61, LRRC63, LRRC7, LRRC71, LRRC73, LRRC74B, LRRC75A, LRRC75B, LRRC8A, LRRC8B, LRRC8C, LRRC8C-DT,
LRRC8D, LRRC8E, LRRC9, LRRCC1, LRRD1, LRRFIP1, LRRFIP2, LRRIQ3, LRRK1, LRRN1, LRRTM2, LRSAM1, LRWD1, LSG1, LSM1, LSM10, LSM11, LSM12, LSM14A, LSM14B, LSM2, LSM3, LSM4, LSM5, LSM7,
LSM8, LSMEM2, LSR, LSS, LTA4H, LTAP1, LTB4R, LTB4R2, LTBP2, LTBP3, LTBP4, LTBR, LTC4S, LTK, LTN1, LTO1, LTV1, LUC7L, LUC7L2, LUC7L3, LURAP1, LURAP1L-AS1, LUZP1, LUZP6, LY6E,
LY6G5B, LY6G5C, LY6K, LYAR, LYL1, LYN, LYPLA1, LYPLA2, LYPLAL1, LYPLAL1-DT, LYRM1, LYRM2, LYRM4, LYRM9, LYSET, LYSMD1, LYST, LYZ, LZIC, LZTFL1, LZTR1, LZTS2, LZTS3, M6PR, MAB21L2,
MAB21L4, MACC1-OT1, MACF1, MACIR, MACROD1, MACROH2A1, MAD1L1, MAD2L1, MAD2L1BP, MAD2L2, MADCAM1, MADD, MADD-AS1, MAEA, MAF, MAF1, MAFA, MAFB, MAFF, MAFG, MAFG-AS1, MAFK, MAG, MAGED1, MAGI1,
MAGI2, MAGI2-AS3, MAGI3, MAGIX, MAGOH, MAGOH-DT, MAGOHB, MAIP1, MAK, MAK16, MALAT1, MALSU1, MALT1, MAMDC4, MAML1, MAML2, MAML3, MAN1A1, MAN1A2, MAN1B1, MAN1B1-DT, MAN1C1, MAN2A2, MAN2B1, MAN2C1,
MANBA, MANBAL, MANEA-DT, MANEAL, MANF, MANSC1, MAP1A, MAP1B, MAP1LC3A, MAP1LC3B, MAP1S, MAP2K1, MAP2K2, MAP2K3, MAP2K4, MAP2K5, MAP2K5-DT, MAP2K6, MAP2K7, MAP3K10, MAP3K11, MAP3K12, MAP3K13, MAP3K14, MAP3K2,
MAP3K2-DT, MAP3K20, MAP3K3, MAP3K4, MAP3K5, MAP3K5-AS1, MAP3K6, MAP3K7, MAP3K7CL, MAP3K8, MAP4, MAP4K1, MAP4K2, MAP4K3, MAP4K3-DT, MAP4K4, MAP4K5, MAP7-AS1, MAP7D1, MAPDA, MAPK1, MAPK10, MAPK11, MAPK12, MAPK13,
MAPK14, MAPK15, MAPK1IP1L, MAPK3, MAPK4, MAPK6, MAPK6-DT, MAPK7, MAPK8, MAPK8IP1, MAPK8IP2, MAPK8IP3, MAPK8IP3-AS1, MAPK9, MAPK9-DT, MAPKAP1, MAPKAPK3, MAPKAPK5, MAPKAPK5-AS1, MAPKBP1, MAPRE1, MAPRE2, MAPRE3, MAPT, MARCHF2,
MARCHF3, MARCHF4, MARCHF5, MARCHF6, MARCHF6-DT, MARCHF7, MARCHF8, MARCHF9, MARF1, MARK2, MARK2P18, MARK3, MARK4, MARS1, MARS2, MARVELD1, MARVELD2, MASCRNA, MASP2, MAST1, MAST2, MAST3, MAST4, MASTL, MAT1A,
MAT2A, MAT2B, MATCAP1, MATCAP2, MATK, MATN1, MATN1-AS1, MATN3, MATR3, MAU2, MAVS, MAZ, MBD1, MBD3, MBD3L1, MBD4, MBD5, MBD6, MBIP, MBLAC1, MBLAC2, MBNL1, MBNL1-AS1, MBNL2, MBNL3,
MBOAT1, MBOAT2, MBOAT7, MBTD1, MBTPS1, MBTPS2, MC1R, MC5R, MCAM, MCAT, MCCC1, MCCC2, MCCD1, MCEE, MCF2L, MCF2L2, MCFD2, MCL1, MCM10, MCM2, MCM3, MCM3AP, MCM3AP-AS1, MCM4, MCM6,
MCM7, MCM8, MCM8-AS1, MCM9, MCMBP, MCOLN1, MCPH1, MCPH1-DT, MCRIP1, MCRIP2, MCRS1, MCTS2, MCU, MCUB, MCUR1, MDC1, MDC1-AS1, MDH1, MDH1B, MDH2, MDK, MDM2, MDM4, MDN1, MDP1,
ME2, MEA1, MEAF6, MEAK7, MECOM, MECP2, MECR, MED13, MED13L, MED14, MED15, MED16, MED17, MED18, MED19, MED20, MED21, MED22, MED23, MED24, MED25, MED26, MED27, MED29, MED30,
MED31, MED4, MED8, MED9, MEF2A, MEF2C, MEF2C-AS1, MEF2D, MEGF11, MEGF6, MEGF8, MEGF9, MEIG1, MEIS1, MEIS2, MELK, MELTF, MELTF-AS1, MEMO1, MEPCE, MERTK, MESD, MEST, MESTIT1, MET,
METAP1, METAP1D, METAP2, Metazoa_SRP, METRN, METRNL, METTL1, METTL14, METTL14-DT, METTL15, METTL16, METTL17, METTL21A, METTL22, METTL23, METTL25, METTL25B, METTL26, METTL2A, METTL2B, METTL3, METTL4, METTL5, METTL6, METTL8,
METTL9, MEX3B, MEX3C, MEX3D, MFAP3, MFAP4, MFF, MFF-DT, MFGE8, MFHAS1, MFN1, MFN2, MFSD1, MFSD11, MFSD12, MFSD2B, MFSD8, MGA, MGAT1, MGAT2, MGAT4A, MGAT4B, MGAT4C, MGAT5, MGC12916,
MGME1, MGRN1, MGST1, MGST2, MGST3, MHENCR, MIA2, MIA2-AS1, MIA3, MIB1, MIB2, MICA, MICAL1, MICAL2, MICAL3, MICALL1, MICALL2, MICOS10, MICOS10-DT, MICOS13, MICU1, MICU2, MICU3, MID1IP1, MIDEAS,
MIDEAS-AS1, MIDN, MIEF1, MIEN1, MIER1, MIER2, MIER3, MIF, MIF4GD, MIF4GD-DT, MIGA1, MIGA2, MIIP, MILIP, MIMS1, MINCR, MINDY1, MINDY2, MINDY2-DT, MINDY4, MINK1, MINPP1, MIOS, MIOX, MIPEP,
MIPEPP3, MIPOL1, MIR101-2, MIR103A1, MIR103A2, MIR103B1, MIR103B2, MIR106B, MIR107, MIR1180, MIR1206, MIR1224, MIR1225, MIR1229, MIR1237, MIR1238, MIR1250, MIR1256, MIR125A, MIR1273C, MIR1279, MIR1289-1, MIR1290, MIR1296, MIR1302-3,
MIR132, MIR1322, MIR135A1, MIR135B, MIR140, MIR142HG, MIR145, MIR146B, MIR148A, MIR148B, MIR150, MIR153-1, MIR1538, MIR17HG, MIR186, MIR191, MIR1915, MIR193A, MIR193BHG, MIR194-2HG, MIR196A1, MIR199A1, MIR199B, MIR200A, MIR210,
MIR210HG, MIR2113HG, MIR212, MIR219A1, MIR219A2HG, MIR223HG, MIR22HG, MIR23A, MIR23B, MIR25, MIR26B, MIR27A, MIR27B, MIR301B, MIR3074, MIR3124, MIR3128, MIR3130-1, MIR3131, MIR3138, MIR3142HG, MIR3143, MIR3153, MIR3154, MIR3158-2,
MIR3160-2, MIR3163, MIR3177, MIR3178, MIR3180-4, MIR3180-5, MIR3186, MIR3187, MIR3188, MIR3189, MIR3190, MIR3192, MIR3193, MIR3195, MIR3199-2, MIR320A, MIR324, MIR326, MIR328, MIR339, MIR33A, MIR345, MIR3613, MIR3651, MIR3659HG,
MIR365A, MIR3661, MIR3663, MIR3667HG, MIR3680-1, MIR3684, MIR3686, MIR378A, MIR3912, MIR3913-1, MIR3918, MIR3928, MIR3939, MIR3941, MIR3975, MIR425, MIR4258, MIR4259, MIR4269, MIR4326, MIR4429, MIR4434, MIR4435-2HG, MIR4437, MIR4449,
MIR4453HG, MIR4470, MIR4479, MIR4482, MIR4492, MIR4497, MIR4505, MIR4512, MIR4515, MIR4519, MIR4520-2, MIR4521, MIR4522, MIR4530, MIR4531, MIR4632, MIR4635, MIR4638, MIR4639, MIR4641, MIR4656, MIR4664, MIR4665, MIR4669, MIR4672,
MIR4688, MIR4690, MIR4695, MIR4699, MIR4710, MIR4717, MIR4718, MIR4726, MIR4727, MIR4730, MIR4733, MIR4734, MIR4746, MIR4754, MIR4757, MIR4762, MIR4767, MIR4783, MIR4786, MIR4804, MIR483, MIR486-1, MIR486-2, MIR4999, MIR499A,
MIR499B, MIR5009, MIR5088, MIR5089, MIR5091, MIR5093, MIR5188, MIR5191, MIR548AL, MIR548AQ, MIR548J, MIR549A, MIR558, MIR5580, MIR5582, MIR5587, MIR5588, MIR5685, MIR5689HG, MIR5692C2, MIR5695, MIR5696, MIR570, MIR5708, MIR574,
MIR579, MIR581, MIR590, MIR593, MIR597, MIR600HG, MIR602, MIR6069, MIR608, MIR6081, MIR6126, MIR616, MIR618, MIR619, MIR623, MIR624, MIR625, MIR626, MIR638, MIR641, MIR644A, MIR645, MIR647, MIR6504, MIR6511A1,
MIR6515, MIR659, MIR661, MIR6726, MIR6728, MIR6730, MIR6735, MIR6739, MIR6745, MIR6746, MIR6747, MIR6750, MIR6752, MIR6753, MIR6762, MIR6763, MIR6766, MIR6767, MIR6769A, MIR6770-1, MIR6771, MIR6775, MIR6777, MIR6779, MIR6780A,
MIR6781, MIR6782, MIR6783, MIR6786, MIR6790, MIR6794, MIR6797, MIR6801, MIR6802, MIR6803, MIR6804, MIR6807, MIR6815, MIR6816, MIR6821, MIR6825, MIR6832, MIR6846, MIR6853, MIR6855, MIR6856, MIR6859-1, MIR6871, MIR6877, MIR6889,
MIR6892, MIR6893, MIR7-3, MIR7-3HG, MIR7150, MIR7161, MIR744, MIR760, MIR762, MIR762HG, MIR7845, MIR7976, MIR8075, MIR9-1HG, MIR9-3HG, MIR93, MIR933, MIRLET7A1, MIRLET7A1HG, MIRLET7D, MIRLET7E, MIRLET7F1, MIRLET7G, MIRLET7I, MIRLET7IHG,
MIS12, MIS18BP1, MISFA, MISO1, MISP3, MITD1, MIX23, MIXL1, MKKS, MKLN1, MKLN1-AS, MKNK1, MKNK2, MKRN1, MKRN2, MKRN3, MKS1, MLEC, MLF1, MLF1-DT, MLF2, MLH1, MLH3, MLLT1, MLLT10,
MLLT6, MLNR, MLST8, MLX, MLXIP, MLXIPL, MMACHC, MMADHC, MMADHC-DT, MMD, MMP11, MMP14, MMP15, MMP17, MMP24OS, MMP25, MMS19, MMS22L, MMUT, MNAT1, MND1, MNMIP1, MNS1, MNT, MNX1,
MNX1-AS2, MOB1A, MOB1B, MOB2, MOB3A, MOB4, MOCOS, MOCS3, MOGAT1, MOGAT3, MOGS, MOK, MON1A, MON1B, MON2, MORC2, MORC2-AS1, MORC3, MORF4L1, MORF4L2, MORN1, MORN2, MORN3, MORN4, MORN5,
MOSMO, MOSPD2, MOSPD3, MOV10, MPC1, MPC2, MPDU1, MPDU1-AS1, MPG, MPHOSPH10, MPHOSPH8, MPHOSPH9, MPI, MPIG6B, MPLKIP, MPND, MPP1, MPP3, MPPE1, MPRIP, MPST, MPV17, MPV17L, MPV17L2, MPZL1,
MPZL2, MPZL3, MRAP2, MRC2, MRE11, MREG, MRFAP1, MRFAP1L2, MRGBP, MRI1, MRM1, MRM2, MRM3, MRNIP, MRNIP-DT, MROCKI, MROH1, MROH6, MROH8, MRPL10, MRPL11, MRPL12, MRPL13, MRPL14, MRPL15,
MRPL16, MRPL17, MRPL18, MRPL19, MRPL20, MRPL20-AS1, MRPL21, MRPL22, MRPL24, MRPL27, MRPL28, MRPL3, MRPL30, MRPL32, MRPL33, MRPL34, MRPL36, MRPL37, MRPL38, MRPL39, MRPL4, MRPL40, MRPL44, MRPL45, MRPL47,
MRPL48, MRPL49, MRPL50, MRPL51, MRPL52, MRPL53, MRPL53P1, MRPL54, MRPL55, MRPL57, MRPL57P3, MRPL57P8, MRPL58, MRPL9, MRPS10, MRPS11, MRPS12, MRPS14, MRPS15, MRPS16, MRPS17, MRPS18A, MRPS18B, MRPS18C, MRPS2,
MRPS21, MRPS22, MRPS23, MRPS24, MRPS25, MRPS26, MRPS27, MRPS28, MRPS30, MRPS30-DT, MRPS31, MRPS31P5, MRPS33, MRPS34, MRPS35, MRPS5, MRPS6P1, MRPS7, MRRF, MRS2, MRTFA, MRTFB, MRTO4, MSANTD2, MSANTD2-AS1,
MSANTD3, MSH2, MSH3, MSH4, MSH5, MSH5-SAPCD1, MSH6, MSI1, MSI2, MSL1, MSL2, MSL3, MSLNL, MSMO1, MSMP, MSRB1, MST1, MSTO1, MSX1, MT-RNR1, MT-RNR2, MT-TF, MT-TP, MT-TV, MT1E,
MT1G, MT1X, MT2A, MTA1, MTA1-DT, MTA2, MTA3, MTAP, MTARC2, MTBP, MTCH1, MTCH2, MTCL1, MTCL2, MTCO2P11, MTCO3P12, MTCP1, MTDH, MTDHP1, MTDHP4, MTERF1, MTERF2, MTERF3, MTERF4, MTF1,
MTF2, MTFMT, MTFP1, MTFR1L, MTFR2, MTG2, MTHFD1, MTHFD1L, MTHFD2, MTHFD2L, MTHFR, MTHFS, MTHFSD, MTIF2, MTIF3, MTLN, MTMR1, MTMR10, MTMR12, MTMR14, MTMR2, MTMR4, MTMR7, MTMR9, MTNAP1,
MTND1P9, MTND5P11, MTND5P2, MTO1, MTOR, MTPAP, MTR, MTRES1, MTREX, MTRF1, MTRF1L, MTRFR, MTRR, MTSS1, MTSS2, MTTP, MTURN, MTUS1, MTUS1-DT, MTX1, MTX2, MUC1, MUC20, MUC4, MUL1,
MUS81, MUSTN1, MUTYH, MVB12A, MVB12B, MVD, MVK, MVP, MX2, MXD1, MXD3, MXD4, MXI1, MXRA7, MXRA8, MYADM, MYB, MYBBP1A, MYBL1, MYBL2, MYBPHL, MYC, MYCBP, MYCBP2, MYCL,
MYCL-AS1, MYD88, MYDGF, MYEOV, MYG1, MYH10, MYH11, MYH7B, MYH9, MYH9-DT, MYL12-AS1, MYL12A, MYL12B, MYL5, MYL6, MYL6B, MYL6B-AS1, MYLIP, MYLK, MYNN, MYO15A, MYO15B, MYO18A, MYO18B, MYO19,
MYO1A, MYO1B, MYO1B-AS1, MYO1C, MYO1D, MYO1E, MYO1F, MYO6, MYO7A, MYO9A, MYO9B, MYOM3, MYPOP, MYRF, MYSM1, MZF1, MZT2A, MZT2B, N4BP1, N4BP2, N4BP2L2, N4BP3, NAA10, NAA15, NAA20,
NAA25, NAA30, NAA35, NAA38, NAA40, NAA50, NAA50P2, NAA60, NAA80, NAAA, NAB1, NAB2, NABP1, NABP2, NACA, NACAD, NACC1, NACC2, NADK, NADK2, NADSYN1, NAE1, NAF1, NAGA, NAGK,
NAGPA, NAGPA-AS1, NAIF1, NALF1, NALT1, NAMPT, NAMPT-AS1, NANOS1, NANOS3, NANP, NANS, NAP1L1, NAP1L4, NAPA, NAPEPLD, NAPG, NAPRT, NARF, NARF-AS2, NARS1, NARS2, NASP, NAT10, NAT14, NAT9,
NATD1, NAV1, NAV2, NBAS, NBEAL1, NBEAL2, NBN, NBPF1, NBPF12, NBPF25P, NBPF3, NBR2, NCAPD2, NCAPD3, NCAPG, NCAPG2, NCAPH, NCAPH2, NCBP1, NCBP2, NCBP2-AS1, NCBP2AS2, NCBP3, NCDN, NCEH1,
NCK1, NCK1-DT, NCKAP1, NCKAP5L, NCKIPSD, NCLN, NCOA1, NCOA2, NCOA3, NCOA4, NCOA5, NCOA6, NCOA7, NCOR1, NCOR2, NCR3LG1, NCSTN, NDC80, NDE1, NDEL1, NDFIP2, NDFIP2-AS1, NDOR1, NDRG1, NDRG2,
NDRG4, NDST1, NDST2, NDUFA10, NDUFA11, NDUFA12, NDUFA13, NDUFA2, NDUFA3, NDUFA5, NDUFA6, NDUFA6-DT, NDUFA7, NDUFA8, NDUFAB1, NDUFAB1P1, NDUFAF1, NDUFAF2, NDUFAF3, NDUFAF4, NDUFAF5, NDUFAF6, NDUFAF7, NDUFAF8, NDUFB1,
NDUFB10, NDUFB11, NDUFB2, NDUFB2-AS1, NDUFB3, NDUFB4, NDUFB5, NDUFB6, NDUFB7, NDUFB8, NDUFB9, NDUFC1, NDUFC2, NDUFC2-KCTD14, NDUFS1, NDUFS2, NDUFS3, NDUFS4, NDUFS5, NDUFS6, NDUFS7, NDUFS8, NDUFV1, NDUFV1-DT, NDUFV2,
NDUFV2-AS1, NDUFV3, NEAT1, NEB, NEBL, NECAB2, NECAB3, NECAP1, NECAP2, NECTIN1, NECTIN2, NECTIN3, NEDD1, NEDD4, NEDD4L, NEDD8, NEDD8-MDP1, NEIL1, NEIL2, NEIL3, NEK10, NEK11, NEK2, NEK2-DT, NEK3
